Organism: Sus scrofa
Source: Gene Ontology annotations
Aspect: biological process
Evidence codes: IBA biological aspect of ancestor; IEA electronic annotation; ISS sequence or structural similarity

Genes annotated directly (2):
- CD177 (CD177 molecule): involved in, IBA
- TIMP1 (TIMP metallopeptidase inhibitor 1): involved in, IEA; ISS

Further genes annotated to more specific terms (8):
- CD63 (CD63 molecule)
- EMP2 (epithelial membrane protein 2)
- LIMS1 (LIM zinc finger domain containing 1)
- LIMS2 (LIM zinc finger domain containing 2)
- LOXL3 (lysyl oxidase like 3)
- PHACTR4 (phosphatase and actin regulator 4)
- SERPINE1 (serpin family E member 1)
- VTN (vitronectin)

GO term: regulation of integrin-mediated signaling pathway
Any process that modulates the frequency, rate or extent of integrin-mediated signaling pathway.
Identifier: GO:2001044
Synonyms: regulation of integrin-mediated signalling pathway
Parent terms: is a regulation of signal transduction
Regulates: regulates integrin-mediated signaling pathway
Child terms with annotated genes: negative regulation of integrin-mediated signaling pathway (2); positive regulation of integrin-mediated signaling pathway (6)
